microRNA set: cytidine deamination (GO:0009972)
Species: Homo sapiens
Database: miEAA, GO Annotations indirect mature

microRNAs (74):
hsa-miR-103a-3p, hsa-miR-106a-3p, hsa-miR-107, hsa-miR-124-3p, hsa-miR-1275, hsa-miR-129-5p, hsa-miR-130a-3p, hsa-miR-130b-3p, hsa-miR-1343-5p, hsa-miR-148a-5p, hsa-miR-15a-5p, hsa-miR-15b-5p, hsa-miR-16-5p, hsa-miR-185-3p, hsa-miR-1910-3p, hsa-miR-1911-3p, hsa-miR-195-5p, hsa-miR-24-3p, hsa-miR-301a-3p, hsa-miR-301b-3p, hsa-miR-3184-5p, hsa-miR-335-5p, hsa-miR-3621, hsa-miR-3664-3p, hsa-miR-3666,
hsa-miR-3674, hsa-miR-3675-5p, hsa-miR-377-5p, hsa-miR-3934-3p, hsa-miR-423-5p, hsa-miR-424-5p, hsa-miR-4283, hsa-miR-4295, hsa-miR-4310, hsa-miR-4437, hsa-miR-4477a, hsa-miR-4489, hsa-miR-4514, hsa-miR-4525, hsa-miR-454-3p, hsa-miR-4645-5p, hsa-miR-4665-5p, hsa-miR-4673, hsa-miR-4692, hsa-miR-4723-5p, hsa-miR-4729, hsa-miR-4732-5p, hsa-miR-4779, hsa-miR-497-5p, hsa-miR-5008-5p,
hsa-miR-5010-5p, hsa-miR-519a-3p, hsa-miR-519b-3p, hsa-miR-519c-3p, hsa-miR-5584-3p, hsa-miR-5698, hsa-miR-6081, hsa-miR-6085, hsa-miR-6086, hsa-miR-6089, hsa-miR-625-5p, hsa-miR-6511a-5p, hsa-miR-655-5p, hsa-miR-665, hsa-miR-6744-5p, hsa-miR-6813-5p, hsa-miR-6832-5p, hsa-miR-6838-5p, hsa-miR-6870-5p, hsa-miR-6890-5p, hsa-miR-7111-5p, hsa-miR-7157-5p, hsa-miR-92a-3p, hsa-miR-939-5p
